GO term: mating projection tip
Species: Schizosaccharomyces pombe
Database: Gene Ontology annotations
Description: The apex of the mating projection in unicellular fungi exposed to mating pheromone; site of polarized growth.
Identifier: GO:0043332
Parent terms: is a site of polarized growth; is a cell tip; part of mating projection
Child terms with annotated genes: mating projection tip membrane (8); mating projection actin fusion focus (27)
Aspect: cellular component
Evidence codes: EXP inferred from experiment; IBA biological aspect of ancestor; IC inferred by curator; IDA direct assay; IEA electronic annotation

Genes annotated directly (31):
- acp2 (F-actin-capping protein beta subunit acp2): is active in, IDA PMID:15743909
- act1 (actin): is active in, IDA PMID:9490631
- agn1 (cell wall glucan endo-1,3-alpha-glucosidase Agn1): is active in, IDA PMID:24514900
- arc5 (ARP2/3 actin-organizing complex subunit Arc5): is active in, IDA PMID:25825517
- bgs1 (primary septum and spore wall linear 1,3-beta-glucan synthase catalytic subunit Bgs1): is active in, IDA (existence overlaps cell morphogenesis involved in conjugation with cellular fusion) PMID:23200991; IDA PMID:25825517
- bgs4 (cell wall and secondary septum 1,6 branched 1,3-beta-glucan synthase catalytic subunit Bgs4): is active in, IDA PMID:25825517
- cam1 (calmodulin): is active in, IDA (existence overlaps karyogamy involved in conjugation with cellular fusion) PMID:20833892
- cam2 (myosin I light chain Cam2): is active in, IDA (existence overlaps conjugation with cellular fusion) PMID:17202724
- cdc12 (cytokinetic formin Cdc12): is active in, IBA
- cdc15 (F-BAR domain protein Cdc15): is active in, IDA PMID:25825517
- cdc3 (profilin): is active in, IDA PMID:9490631
- cdc42 (Rho family GTPase Cdc42): is active in, IDA (existence overlaps cell morphogenesis involved in conjugation with cellular fusion) PMID:23200991
- cdc8 (tropomyosin): is active in, IDA PMID:11952834
- dip1 (endocytosis protein Dip1): is active in, IDA PMID:25825517
- dma1 (mitotic spindle checkpoint ubiquitin ligase Dma1): is active in, IDA PMID:20826461
- dni1 (tetraspan protein, claudin Dni1): is active in, IDA PMID:24514900; IBA
- dni2 (claudin-like protein Dni2): is active in, IDA PMID:24514900
- for3 (formin For3): is active in, IDA PMID:25825517; IBA
- fus1 (formin Fus1): is active in, IDA PMID:11952834; IDA PMID:7791776; IDA PMID:9606213; IBA
- gtb1 (gamma-tubulin): is active in, IDA PMID:9742398
- hob1 (BAR adaptor protein Hob1): is active in, IBA
- hob3 (BAR adaptor protein Hob3): is active in, IBA
- mam3 (cell surface adhesion protein for conjugation Mam3): is active in, IC
- map4 (agglutination protein Map4): is active in, IDA PMID:16857197
- myo1 (myosin I myo1): is active in, IDA PMID:25825517
- prm1 (conjugation protein Prm1): is active in, IBA | located in, IEA
- scd1 (RhoGEF Scd1): is active in, IDA PMID:12972551; IDA (existence overlaps cell morphogenesis involved in conjugation with cellular fusion) PMID:23200991; IBA
- scd2 (Cdc42 GTPase complex scaffold subunit Scd2): is active in, IDA (existence overlaps cell morphogenesis involved in conjugation with cellular fusion) PMID:23200991; IBA
- ste7 (meiosis specific arrestin family membrane adaptor Ste7): is active in, EXP PMID:41844616
- twf1 (twinfilin): is active in, IDA (existence overlaps conjugation with cellular fusion) PMID:28410370; IBA
- wsp1 (actin assembly factor): is active in, IDA PMID:25825517

Shown not to apply (3):
- tea2 (kinesin family plus-end directed microtubule motor Tea2): is active in, IDA PMID:11950884
- tea1 (cell end marker Tea1): is active in, IDA PMID:11950884
- tip1 (CLIP170 family protein Tip1): is active in, IDA PMID:11950884

Further genes annotated to more specific terms (21):
acp1, agn2, crn1, eng1, eng2, exg1, exg2, exg3, exo70, exo8, gpa1, mam1, map3, myo51, myo52, ras1, rng9, sec6, ste6, ypt2, ypt3
